Organism: Mus musculus
Source: miEAA, miRWalk GO mature

microRNAs (6):
- mmu-miR-20b-5p
- mmu-miR-19b-3p
- mmu-miR-92a-3p
- mmu-miR-17-5p
- mmu-miR-106a-5p
- mmu-miR-340-5p

microRNA set: GO0010989 negative regulation of low density lipoprotein particle clearance
